Organism: Caenorhabditis elegans
Source: WormEnrichr library GO Cellular Component GeneRIF
Set type: genes linked to the term through PubMed papers that mention both

Genes (14):
- baf-1 (Barrier-to-autointegration factor 1)
- cec-4 (Chromo domain-containing protein cec-4)
- his-24 (Histone 24)
- hpl-1 (Chromobox protein homolog hpl-1)
- hpl-2 (Chromobox protein homolog hpl-2)
- lex-1 (Tat-binding homolog 7)
- lin-13 (Zinc finger protein lin-13)
- lin-35 (Retinoblastoma-like protein homolog lin-35)
- lmn-1 (Lamin-1)
- met-2 (Histone-lysine N-methyltransferase met-2)
- morc-1 (ATPase morc-1)
- nrde-2 (Nuclear exosome regulator NRDE2)
- set-25 (Histone-lysine N-methyltransferase set-25)
- tam-1 (RING-type domain-containing protein)

Gene set: nuclear heterochromatin (GO:0005720)
